Organism: Mus musculus
Source: Mouse Genome Informatics, Mammalian Phenotype annotations of single-gene genotypes

Genes whose perturbation gives this phenotype (26):
- Ank (progressive ankylosis): Ank<ank>/Ank<ank> PMID:1659102
- bdd: bdd/bdd
- Nell1 (NEL-like 1): Nell1<l7R6-6R>/Nell1<l7R6-6R> PMID:16537572
- Nfix (nuclear factor I/X): Nfix<tm1Aes>/Nfix<tm1Aes> PMID:17353270
- Ror2 (receptor tyrosine kinase-like orphan receptor 2): Ror2<tm1Anec>/Ror2<tm1Anec> PMID:18353862
- Pax1 (paired box 1): Pax1<un-i>/Pax1<un-i> PMID:16093716; Pax1<Un-s>/Pax1<Un-s> PMID:9671740
- Fgf9 (fibroblast growth factor 9): Fgf9<tm1Zgwg>/Fgf9<+> PMID:28169396
- Nkx3-2 (NK3 homeobox 2): Nkx3-2<tm1.1Tlu>/Nkx3-2<tm1.1Tlu> PMID:10572046; Nkx3-2<tm1Tlu>/Nkx3-2<tm1Tlu> PMID:10572046
- Mecom (MDS1 and EVI1 complex locus): Mecom<tm1Aspe>/Mecom<tm1Aspe> PMID:24316420
- Scs: Scs/Scs; Scs/+
- Cilk1 (ciliogenesis associated kinase 1): Cilk1<tm1.1Zfu>/Cilk1<tm1.1Zfu> PMID:29098359
- Acan (aggrecan): Acan<cmd>/Acan<+> PMID:9192671
- Hvf: Hvf/Hvf<+> PMID:30283900
- Twsg1 (twisted gastrulation BMP signaling modulator 1): Twsg1<tm1Nosa>/Twsg1<tm1Nosa> PMID:12665593
- Tyro3 (TYRO3 protein tyrosine kinase 3): sky/sky
- Glrb (glycine receptor, beta subunit): Glrb<spa>/Glrb<spa> PMID:4323808
- Fgfr3 (fibroblast growth factor receptor 3): Fgfr3<tm1Dor>/Fgfr3<tm1Dor> PMID:25852647
- Ncdn (neurochondrin): Ncdn<tm1Afu>/Ncdn<+> PMID:14559245
- Glg1 (golgi apparatus protein 1): Glg1<Gt(KST005)Byg>/Glg1<Gt(KST005)Byg> PMID:20023171
- Knk: Knk/Knk<+> PMID:19877283
- Etl4 (enhancer trap locus 4): Etl4<Gt(pU8)80211Imeg>/Etl4<Gt(pU8)80211Imeg> PMID:16204209
- Traf4 (TNF receptor associated factor 4): Traf4<tm1Mrio>/Traf4<tm1Mrio> PMID:11943846
- Lasp1 (LIM and SH3 protein 1): Lasp1<Tg(Col1a1-lacZ)1Ngma>/Lasp1<Tg(Col1a1-lacZ)1Ngma> PMID:19378260
- Qrfpr (pyroglutamylated RFamide peptide receptor): Qrfpr<tm1Lex>/Qrfpr<tm1Lex> PMID:16382160
- Enpp1 (ectonucleotide pyrophosphatase/phosphodiesterase 1): Enpp1<ttw>/Enpp1<ttw> PMID:7344126
- Clec3b (C-type lectin domain family 3, member b): Clec3b<tm1Umw>/Clec3b<tm1Umw> PMID:11604516

Further genes annotated to more specific terms (49):
- Aldh1a2 (aldehyde dehydrogenase family 1, subfamily A2)
- am (amputated)
- Bmal1 (basic helix-loop-helix ARNT like 1)
- Bmp5 (bone morphogenetic protein 5)
- Bmp7 (bone morphogenetic protein 7)
- Bmper (BMP-binding endothelial regulator)
- Chrd (chordin)
- Col2a1 (collagen, type II, alpha 1)
- Dlx5 (distal-less homeobox 5)
- Dlx6 (distal-less homeobox 6)
- Dsg3 (desmoglein 3)
- Eya1 (EYA transcriptional coactivator and phosphatase 1)
- f
- Fbln1 (fibulin 1)
- Fgfrl1 (fibroblast growth factor receptor-like 1)
- Flnb (filamin, beta)
- Foxc1 (forkhead box C1)
- Gli2 (GLI-Kruppel family member GLI2)
- Gli3 (GLI-Kruppel family member GLI3)
- Hes7 (hes family bHLH transcription factor 7)
- Hoxa3 (homeobox A3)
- Hoxa5 (homeobox A5)
- Hspg2 (perlecan (heparan sulfate proteoglycan 2))
- Ky (kyphoscoliosis peptidase)
- Mesp2 (mesoderm posterior 2)
- Norad (non-coding RNA activated by DNA damage)
- Npr3 (natriuretic peptide receptor 3)
- Pax9 (paired box 9)
- Pkd1 (polycystin 1, transient receptor potential channel interacting)
- Pt (pintail)
- Rai1 (retinoic acid induced 1)
- Rara (retinoic acid receptor, alpha)
- Rarg (retinoic acid receptor, gamma)
- Rpl10a (ribosomal protein L10A)
- Rspo2 (R-spondin 2)
- Rxra (retinoid X receptor alpha)
- Sall3 (spalt like transcription factor 3)
- Satb2 (special AT-rich sequence binding protein 2)
- Slc29a1 (solute carrier family 29 (nucleoside transporters), member 1)
- Sox2 (SRY (sex determining region Y)-box 2)
- Sox9 (SRY (sex determining region Y)-box 9)
- T (brachyury, T-box transcription factor T)
- Tbx1 (T-box 1)
- Tbx18 (T-box18)
- Tbx6 (T-box 6)
- Trp63 (transformation related protein 63)
- Tshz1 (teashirt zinc finger family member 1)
- Zeb1 (zinc finger E-box binding homeobox 1)
- Zic3 (zinc finger protein of the cerebellum 3)

Phenotype: abnormal intervertebral disk morphology
any structural anomaly of the cartilaginous and gelatinous structure found between vertebrae
Identifier: MP:0004173
Synonyms: abnormal intervertebral disc morphology
Parent terms: is a abnormal cartilage morphology; is a abnormal vertebral column morphology; is a abnormal symphysis morphology
Child terms with annotated genes: abnormal laryngeal cartilage morphology (29); small intervertebral disk (4); absent intervertebral disk (9); intervertebral disk degeneration (7); calcified intervertebral disk (5); abnormal intervertebral disk development (13); abnormal nucleus pulposus morphology (10); prolapsed intervertebral disk (2); abnormal intervertebral disk annulus fibrosus morphology (1)
